Organism: Homo sapiens
Source: miEAA, miRWalk GO mature

microRNAs (15):
hsa-miR-106b-3p hsa-miR-106b-5p hsa-miR-130b-3p hsa-miR-148a-3p hsa-miR-16-5p hsa-miR-197-3p hsa-miR-23a-3p hsa-miR-26a-5p hsa-miR-320c hsa-miR-335-5p hsa-miR-375-3p hsa-miR-484 hsa-miR-505-3p hsa-miR-92b-3p hsa-miR-93-3p

microRNA set: GO0021680 cerebellar purkinje cell layer development
